Human immunodeficiency virus 1
Homo sapiens, Enrichr library VirusMINT

Set type: human proteins that interact, or are predicted to interact, with a virus or viral protein
Resource: http://mint.bio.uniroma2.it/download.html

Genes (487):
ABCE1, ACKR2, ACOT8, ACTA1, ACTA2, ACTB, ACTC1, ACTG1, ACTG2, AGFG1, AGFG2, ALB, ANXA2, AP1B1, AP1G1, AP1G2, AP1M1, AP1S1, AP1S2, AP1S3, AP2A1, AP2A2, AP2B1, AP2M1, AP2S1,
AP3D1, APLNR, APOBEC3C, APOBEC3F, APOBEC3G, APOH, ARF1, ATP6V1H, BANF1, BCL11B, BTAF1, BTRC, C1QA, C1QB, C1QBP, C1QC, C3, C4B, C5, C9, CALM1, CALM2, CALM3, CALR, CANX,
CAV1, CCNE1, CCNH, CCNO, CCNT1, CCNT2, CCR1, CCR2, CCR3, CCR4, CCR5, CCR8, CCT4, CD207, CD209, CD28, CD4, CD59, CD63, CD80, CD81, CD82, CD86, CD8B, CD9,
CDC25C, CDK1, CDK2, CDK7, CDK9, CEBPB, CETN1, CETN2, CETN3, CFP, CHKB-CPT1B, CHRNB1, CHRNB2, CLEC4M, COPB1, COPS6, CPT1A, CPT1B, CPT1C, CPT2, CR2, CREBBP, CSNK2A1, CSNK2A2, CSNK2B,
CTDP1, CTLA4, CUL5, CX3CR1, CXCR4, CXCR6, DCAF1, DEFA1, DEFA1B, DEFA3, DEFA4, DMBT1, DPP4, EED, EEF1A1, EHHADH, EIF2AK2, EIF5A, EIF5B, ELOB, ELOC, EP300, ERCC2, ERCC3, EZR,
F2, FETUB, FKBP1A, FLT1, FN1, FURIN, FYN, GAA, GANAB, GANC, GATA1, GATA3, GBA2, GBA3, GEMIN2, GFAP, GNAO1, GRIN1, GRIN2A, GRIN2B, GRIN2C, GRIN3A, GRIN3B, GRINA, GRN,
GTF2B, GTF2H1, GTF2H2, GTF2H3, GTF2H4, H2AB2, H2AB3, H2AC1, H2AC11, H2AC12, H2AC13, H2AC14, H2AC15, H2AC16, H2AC17, H2AC18, H2AC19, H2AC20, H2AC21, H2AC25, H2AC6, H2AC7, H2AX, H2AZ1, H2AZ2,
H2BC1, H2BC10, H2BC11, H2BC12, H2BC13, H2BC14, H2BC15, H2BC17, H2BC21, H2BC26, H2BC3, H2BC4, H2BC5, H2BC6, H2BC7, H2BC8, H2BC9, H3-3A, H3-3B, H3-4, H3C1, H3C10, H3C11, H3C12, H3C2,
H3C3, H3C4, H3C6, H3C7, H3C8, H3P6, H4C1, H4C11, H4C12, H4C13, H4C14, H4C15, H4C16, H4C2, H4C3, H4C4, H4C5, H4C6, H4C7, H4C8, H4C9, HARS2, HAX1, HCK, HDGFL2,
HLA-A, HLA-B, HLA-C, HLA-DMA, HLA-DMB, HLA-DOA, HLA-DOB, HLA-DPA1, HLA-DPB1, HLA-DQA1, HLA-DQA2, HLA-DQB1, HLA-DQB2, HLA-DRA, HLA-DRB1, HLA-DRB3, HLA-DRB4, HLA-DRB5, HLA-E, HLA-F, HLA-G, HMGA1, HSPA1A, HSPD1, ICAM1,
IFNG, IGFBP4, IPO5, IRF1, ITCH, ITGA5, ITGAV, ITGB1, ITGB3, ITGB5, JUN, KAT2B, KAT5, KAT6B, KAT7, KAT8, KHDRBS1, KIF22, KIF4A, KPNA1, KPNA2, KPNA3, KPNA4, KPNA5, KPNA6,
KPNB1, KRR1, LAMP1, LCK, LCP1, LMAN1, LMNA, LMNB1, LMNB2, LTF, LYN, MACROH2A1, MACROH2A2, MAG, MAPK1, MAPK3, MBL2, MDFIC, MDM2, MNAT1, MOGS, MRC1, MRC2, MSN, NCALD,
NEDD4, NELFA, NELFB, NELFCD, NELFE, NFATC2, NFKB1, NFKB2, NMT1, NMT2, NPM1, NR1D1, NR3C1, NSMF, NUCLEOLIN, NUP54, NUTF2, ORM1, ORM2, P4HB, PACS1, PAK1, PAK2, PCK1, PCSK1,
PCSK5, PCSK6, PCSK7, PDCD6IP, PDIA2, PDIA3, PDIA4, PDIA5, PDIA6, PIK3C2A, PIK3R1, PLAU, PLIN3, POU2F1, PPIA, PPIB, PPP1CA, PPP1CC, PPP1R8, PPP2CA, PPP2CB, PPP2R1A, PPP2R1B, PPP2R2A, PPP2R2B,
PPP2R2C, PPP2R3A, PPP2R5A, PPP2R5B, PPP2R5C, PPP2R5D, PPP2R5E, PRKACA, PRKACB, PRKACG, PRKAG1, PRKAG2, PRKAR1A, PRKAR1B, PRKAR2A, PRKAR2B, PRKCA, PRKCB, PRKCD, PRKCE, PRKCG, PRKCH, PRKCI, PRKCQ, PRKCZ,
PRKD1, PRKD3, PRKDC, PRMT6, PRSS1, PRSS2, PSIP1, PSMA2, PSMA4, PSMA6, PSMA7, PSMB1, PSMB10, PSMB2, PSMB3, PSMB4, PSMB5, PSMB6, PSMB7, PSMB8, PTK2, PTPA, PURA, RAB11A, RABAC1,
RACK1, RAD23A, RAF1, RAN, RBL2, RBX1, RELA, RELB, RNF216, RNGTT, RPS27A, SAT1, SDC1, SDC2, SDC3, SDC4, SDHB, SFTPD, SLC25A4, SLC7A4, SMARCB1, SMUG1, SNW1, SP1, SP140,
SRC, SRSF2, TAF1, TAF10, TAF11, TAF12, TAF13, TAF15, TAF2, TAF4, TAF5, TAF6, TAF7, TAF8, TAF9, TBP, TCERG1, THBS1, THRA, THY1, TNIP1, TNPO1, TP53, TP73, TRIM21,
TRIM32, TRIM34, TRIM5, TRIM6, TRIM6-TRIM34, TSG101, TUBA1A, TUBA1B, TUBA1C, TUBA3C, TUBA3D, TUBA4A, TUBA4B, TUBA8, TUBB1, TUBB3, TUBB4B, TUBB6, TUBB8, UBA1, UBA52, UBB, UBC, UBD, UBE2D1,
UGT8, UNG, VAV1, VDR, VIM, XPO1, XRCC5, XRCC6, YBX1, YWHAH, YWHAQ, ZBTB7A
